MHHCALL4
Homo sapiens, Harmonizome dataset CCLE Cell Line Gene CNV Profiles

disease: leukemia, pre-B cell (Cell Line Ontology, CLO_0007717)

Set type: cell line
Association: gene-cell line associations by copy number variation of gene across cell lines
Measurement: copy number variation by microarray

High copy number (19):
- ITGB5 (integrin subunit beta 5)
- STK32B (serine/threonine kinase 32B)
- PLCXD1 (phosphatidylinositol specific phospholipase C X domain containing 1)
- GTPBP6 (GTP binding protein 6)
- LINC00685 (long independently transcribed non-coding RNA 685)
- ASMTL-AS1 (ASMTL antisense RNA 1)
- CRLF2 (cytokine receptor like factor 2)
- MIR3690 (microRNA 3690)
- SLC25A6 (solute carrier family 25 member 6)
- IL3RA (interleukin 3 receptor subunit alpha)
- CSF2RA (colony stimulating factor 2 receptor subunit alpha)
- PPP2R3B (protein phosphatase 2 regulatory subunit B''beta)
- ASMTL (acetylserotonin O-methyltransferase like)
- P2RY8 (P2Y receptor family member 8)
- SHOX (SHOX homeobox)
- FAM157A (family with sequence similarity 157 member A)
- TRIM6-TRIM34 (TRIM6-TRIM34 readthrough)
- TRIM6 (tripartite motif containing 6)
- GOLGA8T (golgin A8 family member T)

Low copy number (247):
TRPM2 ZCCHC7 ST3GAL3 TMCO4 DCTN4 SESTD1 MIR93 MIR25 MIR106B CYTOR LSM8 MCM7 LY6D LYNX1 MYO19 C1orf94 CACNA1C-IT3 CACNA1C-AS4 DCP1B LINC00940 LOC100507424 RHNO1 CACNA1C-AS1 TULP3 LOC283440
NRIP2 FKBP4 ITFG2 FOXM1 STX3 ZNF705A MIR3649 FBXL14 IFFO1 SPSB2 GAPDH C12orf57 SCARNA10 NCAPD2 ATN1 MRPL51 VAMP1 CD27-AS1 PTPN6 MIR200C CD27 MIR141 TAPBPL RPL13P5 DSTNP2
ENO2 PHB2 SCARNA12 EMG1 CFAP61 LRTM2 FAM90A1 CR1L FAM86FP CD163 LPCAT3 C1RL C1R RBP5 NANOG C1RL-AS1 CLSTN3 NANOGNB C1S GDF3 APOBEC1 DPPA3 PEX5 ACSM4 FAM66C
RAD52 CLEC4C LINC00942 CD163L1 LRRC23 PTMS LAG3 ING4 ACRBP PIANP TPI1 LPAR5 CHD4 SCARNA11 NOP2 MLF2 PLEKHG6 TNFRSF1A SCNN1A CD4 ADIPOR2 NECAP1 CLEC4A POU5F1P3 C3AR1
FOXJ2 KDM5A ZNF384 GPR162 P3H3 GNB3 USP5 CDCA3 ADAM6 CCDC77 IKZF1 SLC6A13 CLEC6A LTBR COPS7A SLC2A3 CD9 KCNA5 KCNA1 TIGAR AICDA MFAP5 PARP11 PRMT8 SMARCB1
CLEC4E CLEC4D LINC00937 FGF23 NDUFA9 FERRY3 GALNT8 KCNA6 RAD51AP1 FGF6 DYRK4 RIMKLB PZP PZP2P LINC00987 A2M-AS1 M6PR PHC1 EBLN3P RIN3 AKAP3 GPR139 LINC00612 UBE2Q2P16 NTF3
A2M WNT5B CRACR2A A2ML1 KLRG1 LINC01559 TSPAN9 CLEC2D TEAD4 CLEC7A CLEC1A KLRC4 LOC574538 KLRC3 CLEC12A KLRF2 KLRF1 CLEC9A CLEC12B CLEC2B CLEC2A CD69 LOC374443 LINC01252 USH2A
VWF LOC100506314 KLRD1 GABARAPL1 KLRK1 KLRC4-KLRK1 CLEC1B LOXHD1 ANO2 SLC2A14 CLECL1 MAGOHB KLRA1P TAS2R8 TAS2R7 TAS2R10 TAS2R9 PRR4 PRH1 TAS2R13 STYK1 TAS2R50 TAS2R14 PRH2 EMP1
KLRB1 KRAS TAS2R42 PPIL4 MIR614 GPRC5D KLRC1 LINC00226 CACNA2D4 LOH12CR2 MANSC1 B4GALNT3 DDX12P TAS2R30 NINJ2 PRB3 KATNA1 SUMO4 ZC3H12D GINM1 DDX47 RPL13AP20 YBX3 TAS2R20 TAS2R31
MIR613 PRB4 CDKN1B GOLGA2P7 LOC440300 TAB2 DUSP16 OLR1 FAM234B TAS2R46 GPR19 CREBL2 APOLD1 TMEM52B MTRNR2L6 LRP6 GSG1 UST LINC00221 HTR7P1 EXD3 BCL2L14
